Gene list: carboxy-lyase activity (GO:0016831)
Species: Saccharomyces cerevisiae
Database: YeastEnrichr library GO Molecular Function 2018
Set type: genes annotated to a Gene Ontology molecular function

Genes (21):
- CAB3 (phosphopantothenoylcysteine decarboxylase complex subunit CAB3)
- TRP3 (bifunctional anthranilate synthase/indole-3-glycerol-phosphate synthase)
- THI3 (branched-chain-2-oxoacid decarboxylase THI3)
- MVD1 (diphosphomevalonate decarboxylase MVD1)
- PSD1 (phosphatidylserine decarboxylase 1)
- PAD1 (phenylacrylic acid decarboxylase PAD1)
- SPE2 (adenosylmethionine decarboxylase SPE2)
- SPE1 (ornithine decarboxylase SPE1)
- VHS3 (phosphopantothenoylcysteine decarboxylase complex subunit VHS3)
- PSD2 (phosphatidylserine decarboxylase 2)
- PDC6 (indolepyruvate decarboxylase 6)
- URA3 (orotidine-5'-phosphate decarboxylase)
- GAD1 (glutamate decarboxylase GAD1)
- PDC5 (indolepyruvate decarboxylase 5)
- PDC1 (indolepyruvate decarboxylase 1)
- ARO10 (phenylpyruvate decarboxylase ARO10)
- SIS2 (phosphopantothenoylcysteine decarboxylase complex subunit SIS2)
- YER010C (bifunctional 4-hydroxy-4-methyl-2-oxoglutarate aldolase/oxaloacetate decarboxylase)
- HEM12 (uroporphyrinogen decarboxylase HEM12)
- FDC1 (putative phenylacrylic acid decarboxylase FDC1)
- ADE2 (phosphoribosylaminoimidazole carboxylase ADE2)
